Set: CACO-2_cell
Species: Homo sapiens
Database: Enrichr library Jensen TISSUES
Set type: genes or proteins expressed in a tissue or cell type
Resource: http://tissues.jensenlab.org/

Genes (13):
- SLC19A3 (solute carrier family 19 member 3)
- S100G (S100 calcium binding protein G)
- SLC11A2 (solute carrier family 11 member 2)
- SLC19A2 (solute carrier family 19 member 2)
- SLC40A1 (solute carrier family 40 member 1)
- SLC6A6 (solute carrier family 6 member 6)
- C19orf48P (chromosome 19 open reading frame 48, pseudogene)
- TOB2 (transducer of ERBB2, 2)
- SLC5A6 (solute carrier family 5 member 6)
- HEPH (hephaestin)
- STX3 (syntaxin 3)
- MRPS7 (mitochondrial ribosomal protein S7)
- CYBRD1 (cytochrome b reductase 1)
